Organism: Aspergillus nidulans FGSC A4
Source: Gene Ontology annotations
Aspect: biological process
Evidence codes: IBA biological aspect of ancestor; IEA electronic annotation

Genes annotated directly (2):
- ANIA_05588 (i-AAA protease YME1): involved in, IEA
- ANIA_09118 (putative TOM core complex subunit Tom6): involved in, IEA

Genes annotated directly: involved in, IBA; IEA (11):
- ANIA_01892 (protein transporter TIM17)
- grpE (mitochondrial nucleotide exchange factor MGE1)
- pam16
- ANIA_01105
- pam18 (protein pam18)
- ANIA_00559 (TOM complex receptor protein TOM20)
- tim50
- ANIA_06348 (protein transporter TIM23)
- ANIA_10828
- tom40 (TOM complex pore protein TOM40)
- tim21 (protein tim21)

Genes annotated directly: involved in, IBA (5):
ANIA_04633, ANIA_07360, pam17, tim44, tom70

GO term: protein import into mitochondrial matrix
The import of proteins with mitochondrial targeting sequence from the cytosol across the mitochondrial outer and inner membranes into the matrix via TOM-TIM23-PAM.
Identifier: GO:0030150
Synonyms: mitochondrial matrix protein import; protein transport into mitochondrial matrix; TOM-TIM23-PAM presequence matrix import pathway
Parent terms: is a protein transmembrane import into intracellular organelle; is a protein localization to mitochondrion; is a import into the mitochondrion; is a mitochondrial protein import pathway
